# signaling

Organism: Bos taurus
Source: Gene Ontology annotations
Aspect: biological process
Further genes annotated only to more specific terms: 3916
Evidence codes: IEA electronic annotation; ISS sequence or structural similarity

The entirety of a process in which information is transmitted within a biological system. This process begins with an active signal and ends when a cellular response has been triggered.

Genes annotated directly (3):
- ANG (angiogenin, ribonuclease, RNase A family, 5): involved in, ISS
- CCL3 (chemokine (C-C motif) ligand 3): involved in, ISS
- TGFB2 (transforming growth factor beta 2): involved in, ISS

Genes annotated directly: involved in, IEA (25):
- ACVR2A (activin A receptor type 2A)
- ACVR2B (activin A receptor type 2B)
- CCR5 (C-C motif chemokine receptor 5)
- CNR1 (cannabinoid receptor 1)
- CNR2 (cannabinoid receptor 2)
- CPE (carboxypeptidase E)
- DLGAP1 (DLG associated protein 1)
- DLGAP3 (DLG associated protein 3)
- DLGAP4 (DLG associated protein 4)
- DLGAP5 (DLG associated protein 5)
- EFNA4 (ephrin A4)
- EFNA5 (ephrin A5)
- FAM174C (family with sequence similarity 174 member C)
- FSHB (follicle stimulating hormone subunit beta)
- GHSR (growth hormone secretagogue receptor)
- GRM4 (glutamate metabotropic receptor 4)
- GRM6 (glutamate metabotropic receptor 6)
- GRM7 (glutamate metabotropic receptor 7)
- GRM8 (glutamate metabotropic receptor 8)
- MLNR (motilin receptor)
- NOS1 (nitric oxide synthase 1)
- PDGFB (platelet derived growth factor subunit B)
- PRL (prolactin)
- RAB11FIP2 (RAB11 family interacting protein 2)
- TSPAN32 (tetraspanin 32)

Identifier: GO:0023052
Synonyms: biological signaling; signaling process; signalling
Parent terms: is a regulation of biological process
Child terms with annotated genes: signal transduction (3802); cell-cell signaling (297); extracellular matrix-cell signaling (3)
